# PD232565

Organism: Homo sapiens
Source: Probes & Drugs

Targets (6):
- ALDH1A1 (aldehyde dehydrogenase 1 family member A1): biochemical pActivity 4.6
- IMPA1 (inositol monophosphatase 1): biochemical pActivity 5.3
- KDM4E (lysine demethylase 4E): biochemical pActivity 4.65
- KMT2A (lysine methyltransferase 2A): biochemical pActivity 5.1
- L3MBTL1 (L3MBTL histone methyl-lysine binding protein 1): biochemical pActivity 6.9
- MEN1 (menin 1): biochemical pActivity 5.1
